Organism: Drosophila melanogaster
Source: Gene Ontology annotations
Aspect: molecular function
Evidence codes: IDA direct assay

Genes annotated directly (1):
- Ace (Acetylcholine esterase): enables, IDA PMID:10892800

GO term: sulfate binding
Binding to sulfate, SO4(2-), a negatively charged small molecule.
Identifier: GO:0043199
Parent terms: is a anion binding; is a sulfur compound binding
